# negative regulation of kidney smooth muscle cell differentiation

Organism: Mus musculus
Source: Gene Ontology annotations
Aspect: biological process
Evidence codes: IDA direct assay

Any process that stops, prevents or reduces the frequency, rate or extent of kidney smooth muscle cell differentiation.

Genes annotated directly (1):
- Shh (sonic hedgehog signaling molecule): involved in, IDA PMID:12399320

Identifier: GO:2000357
Parent terms: is a negative regulation of smooth muscle cell differentiation; is a regulation of kidney smooth muscle cell differentiation
Regulates: negatively regulates kidney smooth muscle cell differentiation
